Gene list: DG(18:3(9Z,12Z,15Z)/20:1(11Z)/0:0)
Species: Homo sapiens
Database: Harmonizome dataset HMDB Metabolites of Enzymes
Link: http://www.hmdb.ca/metabolites/HMDB07311
Set type: metabolite
Association: protein-metabolite associations by manual literature curation
Measurement: association by literature curation

Genes (120):
PRKD2, RAPGEF2, PLCE1, RASSF5, VAV2, PDZD8, KSR2, BRAF, PLPP1, PLEKHM3, MOGAT1, SGMS2, ARHGAP45, DGKD, PLCD4, DAGLA, RAF1, PLEKHM1P1, AKAP13, SGMS1, KSR1, UNC13C, DGAT1, DGKG, CDS1,
PITPNM1, PRKCD, PLCZ1, CDC42BPA, CDS2, DGKE, PLCB2, DGKH, TNS2, DGKZ, PRKCE, PGS1, UNC13A, CDIPT, PRKCI, PCYT1A, DGKA, PRKD3, PNLIPRP3, VAV1, PLEKHM1, MOGAT2, PLPP3, STAC, LIPC,
CHPT1, TRPC3, TRPC7, PLCG2, TRPC6, PRKCB, PNPLA3, DGAT2L6, DAGLB, STAC2, DGKB, GMIP, GAL3ST1, PLCD3, PRKCQ, RASGRP3, DGAT2, PLCH1, PLPP2, UNC13B, PNLIPRP1, SNTG1, PRKCG, LIPF, STAC3,
LIPG, RASGRP1, RACGAP1, AWAT1, PNLIPRP2, ARHGEF2, RASGRP4, PNPLA4, MOGAT3, PNLIP, RASGRP2, AWAT2, DGKI, MYO9A, PRKCA, PRKCH, PLCH2, ARHGAP29, ARAF, VAV3, DGKK, LIPE, LPL, CHN2, PLCB1,
CIT, RASSF1, PLCB4, DEF8, ROCK1, CHN1, CDC42BPG, ROCK2, AGK, PLCB3, CEL, MYO9B, PLCD1, PRKCZ, PLCG1, CDC42BPB, PRKD1, DGKQ, ARHGEF28, PNPLA2
